# RP11-380P13.2

Organism: Homo sapiens
Source: miEAA, NPInter mature

microRNAs (6):
hsa-miR-135b-5p, hsa-miR-320b, hsa-miR-320c, hsa-miR-320d, hsa-miR-423-5p, hsa-miR-4429
